Organism: Homo sapiens
Source: ChEA3 tissue library, colon
Content: genes co-expressed with the factor in samples of this tissue

Co-expressed genes (300):
BEST3, TRPM3, MORC1, DNAH9, OPRD1, CA6, RP11-203I2.2, PLA2G4D, DYNAP, GPR155, KCNV1, CSMD3, RPS4XP5, TPRXL, TRAPPC3L, HYDIN, CCDC169, ASPA, FGF13, CYP46A1, ZC3H11D, HTRA4, IQCF3, TPH2, OPRM1,
SPTLC3, NXNL2, GLIPR1L2, GUCA1C, OFCC1, FBXO15, IGFL4, TMC2, ZNF780A, RP11-574M7.1, ERVW-1, ZFP42, EFCAB6, CFAP69, RP11-402K9.1, TEX35, SLC7A14, SLITRK5, AP002962.1, ADAM32, TP63, RGSL1, SRD5A1, SPATA6L, NTRK3,
HTN1, LCLAT1, SULT1C5P, EPPIN, SLC16A10, RP5-1000K24.2, GPR137C, CGA, SCRG1, TMPRSS11B, PPP5D1P, PLA2G2C, TECRL, POTEC, GBP6, UNC13C, RP11-484L7.2, PARP15, OR11A1, SLFN12L, ADAMTS20, CLCN3P1, OR10K2, ZNF480, GTF2IP7,
GRM1, ABCC9, CACNB4, CASP14, ZNHIT3, FRMPD2, CCDC144A, TMEM213, TOGARAM2, RP11-678L1.1, PGBD2, KIR3DX1, TCTN1, TOPAZ1, APELA, CFAP251, AKR1B15, KLRD1, ANKRD20A3P, GABRA1, NFX1, CFAP221, RP11-386I23.1, L2HGDH, MAGI2,
PRDM5, SIGLEC15, AC004076.7, ATP5F1AP10, PCDHA4, RPL7P34, ZNF37A, ANKRD20A19P, ANKRD20A8P, CTD-2554C21.2, ZNF365, DRC8, AC063976.7, HSP90AB7P, BEND6, RP11-386B13.1, AC008072.1, ACBD7, TIGD1, CCDC122, LDHAL6CP, FBXW12, PRDM14, PDE4DIP, GALR1,
SLC1A6, RP11-481N16.1, RAX2, PRDM7, FAM47E, POU5F2, SLC30A8, FYB2, LINC02898, PLEKHA1, SFT2D3, CTD-2062F14.2, MTCO1P43, RP11-169L17.3, CYB5R5, SSTR2, TCAF2, DNAH11, CYP4F8, A2ML1, PLEKHA5, ZKSCAN3, FGF12, TRPM1, BSND,
ZNF471, CPN2, CDH7, KIF6, PLEKHD1, TMPRSS12, RP11-762H8.2, ZSWIM5P3, CCDC144BP, CRISP1, SRARP, AC008132.13, SUCLG2P4, CCDC30, LRTM3, C12orf42, ZIK1P1, KCNMB3, PTPRT, ZNF382, ZNF493, RGR, YWHAQP5, BAGE2, INTU,
CTCFL, CLN5, MGAT4C, COL19A1, CCDC38, DELEC1, RP11-1016B18.1, OR4N3P, CFL1P1, CHRM5, TTC7B, RP11-58E21.1, ANKUB1, XKR5, SEC14L6, CPAMD8, NOPCHAP1, AE000661.36, TEX9, PUS7L, ZNF37BP, CTD-2568A17.1, ZNF891, CACNA1A, CXXC4,
SCN3B, PDE11A, SCART1, ZNF333, MDGA2, CNTN6, RP11-354K4.1, TRIM64B, XRCC2, SYCP1, SLC24A2, C2CD3, PDZD7, PRORY, SLC16A7, OR8B6P, BEND2, APOL4, TNR, UNC80, OR7D2, AC008810.1, AL135745.1, RP11-139G7.1, RP4-775D17.1,
HMGB3P2, ASB18, RP11-749H20.3, EFHC1, CYP1A2, SLC4A8, PINLYP, ANKRD30A, GADL1, NDE1P2, OLA1P3, FAM227A, ZNF542P, GRIK2, GLB1L3, CRPPA, ZSCAN30, OR7A5, CEP41, RP11-805L22.2, EFCAB10, RPS3AP24, TRMT9B, AP003068.18, TPTE2P2,
ZNF445, DNAH8, PLSCR5, FAM241A, EFCAB3, ACSM2A, TNFRSF9, CFAP74, CACNA1E, RPL21P135, IFNW1, MCF2L2, HYAL4, RP5-1063M23.3, SHISA9, OPHN1, TTC34, C2orf92, ADAMTS16, ZNF285, CNTNAP5, RP11-453N18.1, SEC14L3, ADAM3A, FBXO40,
ACOXL, AP006285.1, AP006285.2, POTEG, FAM186A, SLC22A25, RP11-809N15.3, OR8B7P, METTL6, ZDHHC15, TGM5, RP11-455G16.1, PKD1L2, SLC19A4P, CCDC81, DENND2C, MYO16, ANKLE1, FAM228B, WFDC11, ZNF225, MTRFR, DNAJB7, CFAP92, RP11-9J18.1

Transcription factor: ESRRG (estrogen related receptor gamma)
